# peroxidase activity

Organism: Bos taurus
Source: Gene Ontology annotations
Aspect: molecular function
Evidence codes: IBA biological aspect of ancestor; IDA direct assay; IEA electronic annotation; ISS sequence or structural similarity

Catalysis of the reaction: a reduced substrate + ROOH = an oxidized substrate + ROH + H2O.

Genes annotated directly (7):
- GPX7 (glutathione peroxidase 7): enables, IEA; IBA
- GPX8 (glutathione peroxidase 8 (putative)): enables, IEA; IBA
- LPO (lactoperoxidase): enables, IDA PMID:354515; IEA; ISS (has input hydrogen peroxide; has input thiocyanate; has output water; has output hypothiocyanous acid)
- MB (myoglobin): enables, ISS; IEA
- PRDX6 (peroxiredoxin 6): enables, ISS; IBA; IEA
- PXDN (peroxidasin): enables, IEA; IBA
- SESN2 (sestrin 2): enables, ISS

Genes annotated directly: enables, IEA (16):
TPO, GPX2, A0AAA9TM82, GPX4, PTGS2, A0AAA9S7P6, PRDX5, A0ABI0P1I9, PRDX1, GPX1, MPO, DUOX1, GPX5, PTGS1, GPX3, DUOX2

Further genes annotated to more specific terms (16):
ALOX5AP, CAT, CP, GSTA1, GSTK1, LOC783879, LTC4S, MGST1, MGST2, MGST3, PARK7, PRDX2, PRDX3, PRDX4, PTGES, TXNRD1

Identifier: GO:0004601
Synonyms: peroxidase reaction
Parent terms: is a antioxidant activity; is a oxidoreductase activity, acting on peroxide as acceptor
Child terms with annotated genes: catalase activity (2); glutathione peroxidase activity (17); thiocyanate peroxidase activity (2); phospholipid-hydroperoxide glutathione peroxidase activity (7); NADPH peroxidase activity (1); peroxiredoxin activity (8); lactoperoxidase activity (3); haloperoxidase activity (1)
